# MP_DECREASED_GLUTAMIC_ACID_LEVEL

Organism: Mus musculus
Source: MSigDB 2026.2.Mm, Mammalian Phenotype Ontology

reduction in the amount of glutamic acid (2-aminopentanedioic acid), a non-essential alpha-amino used in the biosynthesis of proteins; its anion form, glutamate, is the major excitatory neurotransmitter in the mammalian central nervous system and also serves as the metabolic precursor of gamma-aminobutyric acid (GABA), an inhibitory neurotransmitter

Members (10):
- Aspa (aspartoacylase)
- Cacna1a (calcium channel, voltage-dependent, P/Q type, alpha 1A subunit)
- Dao (D-amino acid oxidase)
- Dbt (dihydrolipoamide branched chain transacylase E2)
- Dclk3 (doublecortin-like kinase 3)
- Folh1 (folate hydrolase 1)
- Got1l1 (glutamic-oxaloacetic transaminase 1-like 1)
- Prodh (proline dehydrogenase)
- Pycr2 (pyrroline-5-carboxylate reductase family, member 2)
- Slc38a3 (solute carrier family 38, member 3)

Exact source: MP:0030737
